Abnormality of the cranial nerves
Homo sapiens, Enrichr library DisGeNET

Set type: genes associated with a disease
Resource: https://www.disgenet.org

Genes (9):
OTX2, SLC29A3, PRRX1, FGD4, MPZ, EGR2, FGF3, NOD2, OSMR
